# G protein-coupled receptor binding

Organism: Mus musculus
Source: miEAA, miRPathDB GO Molecular function mature

microRNAs (3):
- mmu-miR-3074-1-3p
- mmu-miR-3112-5p
- mmu-miR-875-5p
